inositol 1,4,5-trisphosphate receptor activity involved in regulation of postsynaptic cytosolic calcium levels
Rattus norvegicus, Gene Ontology annotations

Any inositol 1,4,5-trisphosphate receptor activity that is involved in regulation of postsynaptic cytosolic calcium ion concentration.

Identifier: GO:0098695
Synonyms: IP3 receptor activity involved in regulation of postsynaptic cytosolic calcium levels
Parent terms: is a inositol 1,4,5-trisphosphate-gated calcium channel activity
Aspect: molecular function
Evidence codes: ISO sequence orthology

Genes annotated directly (1):
- Itpr1 (inositol 1,4,5-trisphosphate receptor, type 1): enables, ISO
